exoskeleton
Homo sapiens, Harmonizome dataset TISSUES Text-mining Tissue Protein Expression Evidence Scores

Exoskeleton or shell, including those of mollusks, turtles, insects and crustaceans. (BRENDA Tissue and Enzyme Source Ontology, BTO_0004659)

Set type: tissue
Association: protein-tissue associations from automated text-mining of biomedical literature
Measurement: association by text-mining

Genes (92):
TCERG1, KRT78, CHIA, ARL2BP, TMED2, KAZN, GORASP2, CHIT1, BMP1, CCR10, COPE, PDE6A, NSUN2, TMED10, ALG1, GAS7, RRM2, FKBP7, FKBP9, BMP3, FKBP6, FKBP3, ERCC6, SEPTIN3, TYR,
SPARCL1, FKBP10, MGAM, FKBP2, BLK, TAMALIN, RNF31, STAB1, ROM1, GDF11, KCNK6, AKR1C4, PIGY, NOTUM, CHST14, TDG, TMEM132D, UBR5, ADAR, MUC3A, B4GALNT2, FKBP5, MYRF, P4HB, SLC5A7,
ENGASE, EPGN, FKBP4, LTB4R, C1R, SHMT1, CASK, COL7A1, C1S, CDIPT, CASP2, SARS1, HAS2, ASPSCR1, FBXO17, NME1-NME2, MAEA, XDH, FOXA2, ACTB, FGD1, DNAH8, STX1A, ALAD, ACTG1,
NME2, FN1, NPS, GDF5, FGF10, HRH2, LRP2, ISL1, IRF6, FGF8, AMELY, AMELX, TLR2, MRC1, TBX1, MSTN, TUBA1A
